# FOXQ1 (forkhead box Q1)

Organism: Homo sapiens
Source: ChEA3 tissue library, ovary
Content: genes co-expressed with the factor in samples of this tissue

Co-expressed genes (300):
HOMER2P1, ALDH1A1, POU2AF2, KRT13, CES1, PTPRU, ZSWIM4, CSTA, AKR1C2, AKR1B10, ZNF513, UGT1A10, FGF19, ANXA10, RP11-618I10.1, SPRR1B, FXYD3, RBBP8NL, CES1P1, LGALS9C, GS1-600G8.4, DCAF4L2, MAGEA2, SH3TC1, LAMA5,
HIC2, AKR1B10P1, LGALS9B, ESPN, RP11-397G17.1, ZFYVE9P2, RIPOR3, SEL1L3, ANKRD20A11P, ITGB4, ZBTB46, DTX2P1, ADAM8, SPRR1A, KRTAP9-12P, MCF2L, MEMO1P1, PFKL, PLXNA1, RAPGEFL1, NOD2, ADGRL1, EMC10, PLEKHF1, PALM3,
AGR2, AVPR2, SCGB1A1, RUNX1, OR2T10, TACSTD2, ATN1, DTX4, LCNL1, FCGBP, MAGEA12, PRDM16, CASZ1, LYZL4, UNC5B, MUC5B, CLDN3, IL4I1, RP11-643A5.1, MC1R, FZD10, AKR1C3, CC2D1A, AKR1C1, UGT1A6,
GJC2, RFX1, SUSD2, POU2AF3, ANO9, SLC12A7, MLC1, EFEMP2, FGFRL1, MRI1, AC005336.4, MGAT3, RP11-704M14.2, PRSS22, XXCOS-LUCA11.5, CICP14, UGT2A3, COL6A1, PLCH2, PTGER1, ISLR, TMEM88, OVOL3, VWA2, VWA1,
TSPEAR, UTP3, FAM43A, TCHH, RDH12, CLDN9, LFNG, IGHV3-37, ANP32CP, YJU2B, WFDC2, FOXA2, SLC45A4, FRG2JP, RP11-468N14.1, CALML3, SLC27A1, ZSCAN25, SLC2A6, S100P, FLG, EPS8L1, CTD-2105E13.6, SNX21, RP11-53M11.5,
TNFRSF25, KCNT1, PRRG2, TSSK1B, RP11-326A19.5, ZNF568, NOXA1, INF2, FGD5, TTC22, LMX1B, ULK1, ATP9A, CHST1, NFIX, JAG2, NXNL1, COL6A2, RAB43, POM121L9P, SLC1A5, BRD4, PI4KA, KRT5, PNMA6A,
CACNA2D2, AQP12B, SPRR3, CRCT1, DNAJC5, SPOPL, MMP28, CELSR1, FMR1NB, TNFRSF1A, PRDM15, CRKL, PCDHGA7, SECTM1, BCRP9, VN1R48P, RP13-644M16.4, BCL2L1, ODAD3, NPBWR2, FOXJ1, PML, TMEM175, DOK7, IDUA,
CSAG1, ALG12, LTC4S, RP11-848P1.7, ARID1B, ZNF74, MTND4P9, FSCN2, KIR2DS1, TP73, RENBP, CCL26, GPX2, TMEM86B, KIR2DL5A, RP11-166B2.9, RP11-680G24.7, RP11-958N24.4, P2RY2, RHCG, LMTK2, SAMD10, OSM, NDUFS5P2, ISX,
FBLN2, NACC1, PRIMA1, PGAM2, FOXK1, DSPP, MTND3P5, ELOA3P, ITPKB, ADCY5, ANKRD65, SACK1F, ABHD17AP4, NEURL2, IGFL1, CLCA1, KLF5, SLC26A1, PLEKHG5, RHBDF1, ABHD16B, PRSS33, AC127070.1, HSPA8P13, TMEM79,
IGHVII-44-2, RUNX3, WNT11, RBM38, CRIPAK, P4HTM, RP11-1223D19.6, LRP3, RP11-555K2.2, NRARP, ZNF316, SBNO2, PLXNB1, ZIC1, POFUT2, SYCE1, CFAP410, SACK1E, ST14, DEFA8P, SNAP29, CYP4F3, ADORA2A, IGF2, NECTIN4,
TRIB3, COMP, MOB2, MUC4, RP11-346C16.2, SNED1, IRAK2, GSR, ALS2CL, DEFA9P, KCNQ1, PEX10, KLHL22, KRT15, SPINK1, MROH6, PVALEF, IGSF9B, SYS1, TPO, FRG1FP, SH3BP4, SPTBN2, PTGDS, OR2AS1P,
IQANK1, CCPG1, LIMS2, GPR17, CYP26C1, SLC34A3, DIP2A, COL9A2, TMEM150B, SLCO3A1, SDK2, ST3GAL5, GAS2L1P1, OSBPL7, LRPAP1, SRPK3, AEBP2, KRT6A, IGSF3, PCGF3, UGT1A9, BICDL2, FBXO2, NPAS3, SLC6A8
